# translational elongation

Organism: Escherichia coli K-12
Source: Gene Ontology annotations
Aspect: biological process
Evidence codes: IBA biological aspect of ancestor; IDA direct assay; IEA electronic annotation; NAS non-traceable author statement

The successive addition of amino acid residues to a nascent polypeptide chain during protein biosynthesis.

Genes annotated directly (7):
- fusA (elongation factor G): involved in, IDA PMID:8985244; IEA
- EfpL: involved in, IEA
- tufB (translation elongation factor Tu 2): involved in, NAS PMID:8596629; IEA; IBA
- tsf (protein chain elongation factor EF-Ts): involved in, NAS PMID:20798060; NAS PMID:8596629; IEA; IBA
- EF-P: acts upstream of or within, IDA PMID:23239623; IDA PMID:23239624 | involved in, IEA
- tufA (translation elongation factor Tu 1): involved in, NAS PMID:20798060; IEA; IBA
- lepA (30S ribosomal subunit biogenesis factor LepA): involved in, IEA

Complexes and other annotated entities (2):
- Elongation Factor TU-TS, tufA variant: involved in, NAS PMID:20798060
- Elongation Factor TU-TS, tufB variant: involved in, NAS PMID:8596629

Further genes annotated to more specific terms (8):
arfA, arfB, hflX, pth, selA, selB, smpB, smrB

Identifier: GO:0006414
Synonyms: translation elongation
Parent terms: is a macromolecule biosynthetic process; part of translation
Child terms with annotated genes: cytoplasmic translational elongation (8); translational readthrough (2); trans-translation (1)
